autosomal recessive spinocerebellar ataxia 27
Homo sapiens, Rat Genome Database disease ontology annotations

An autosomal recessive cerebellar ataxia characterized by adult onset of progressive gait difficulties and other cerebellar signs that has material basis in homozygous or compound heterozygous mutation in the GDAP2 gene on chromosome 1p12.

Identifier: DOID:0111616
Synonyms: SCAR27
Parent terms: is a autosomal recessive cerebellar ataxia
Evidence codes: IAGP association of genotype and phenotype

Genes annotated directly (1):
- GDAP2 (ganglioside induced differentiation associated protein 2): IAGP from ClinVar; IAGP from OMIM; IAGP from ClinVar PMID:25741868
